Organism: Drosophila melanogaster
Source: Alliance of Genome Resources disease annotations
Evidence codes: IEA electronic annotation

Associated genes (6):
- Bhmt (Betaine-homocysteine S-methyltransferase): marker via orthology, IEA based on Mtr (Rno)
- Gpxl (Glutathione peroxidase-like): marker via orthology, IEA based on GPX3 (Hsa)
- tsr (twinstar): marker via orthology, IEA based on Cfl1 (Rno)
- Calr (Calreticulin): marker via orthology, IEA based on Calr (Rno)
- Cbs (Cystathionine beta-synthase): marker via orthology, IEA based on Cbs (Rno)
- CG10621 (uncharacterized protein): marker via orthology, IEA based on Mtr (Rno)

Further genes annotated to more specific terms (3):
- CG3556 (uncharacterized protein)
- Prx1 (Peroxiredoxin 1)
- Prx2 (Peroxiredoxin 2)

Disease: vitamin B12 deficiency
A vitamin metabolic disorder that results from low blood levels of vitamin B12.
Identifier: DOID:0050731
Synonyms: cobalamin deficiency; hypocobalaminemia; vitamin B12 deficiencies
Parent terms: is a vitamin metabolic disorder; is a Vitamin B Deficiency
Child terms with annotated genes: methylmalonic aciduria and homocystinuria type cblC (2); congenital intrinsic factor deficiency (1); transcobalamin II deficiency (1); pernicious anemia (1)
